KstR2 iModulon
Mycobacterium tuberculosis H37Rv, iModulonDB, dataset modulome

Regulator: kstR2
Function: Transcription factor that regulates a small regulon related to cholesterol utilization
Category: Fatty Acid/Cholesterol
Overlap with the known regulon: precision 34%, recall 71%
Method: independent component analysis of an RNA expression compendium
Expression variance explained: 0.64%

Member genes:
- Rv3548c: short-chain type dehydrogenase/reductase [Lipid transport and metabolism]
- Rv3549c: short-chain type dehydrogenase/reductase [Lipid transport and metabolism]
- echA20 (Rv3550): enoyl-CoA hydratase EchA20 [Lipid transport and metabolism]
- Rv3551: CoA-transferase subunit alpha [Lipid transport and metabolism]
- Rv3552: CoA-transferase subunit beta [Lipid transport and metabolism]
- Rv3553: oxidoreductase [Function unknown]
- fadA6 (Rv3556c): acetyl-CoA acetyltransferase FadA [Lipid transport and metabolism]
- kstR2 (Rv3557c): HTH-type transcriptional regulator KstR2 [Transcription]
- Rv3559c: oxidoreductase [Lipid transport and metabolism]
- fadE30 (Rv3560c): acyl-CoA dehydrogenase FadE30 [Lipid transport and metabolism]
- fadD3 (Rv3561): fatty-acid--CoA ligase FadD3 [Lipid transport and metabolism]
- fadE31 (Rv3562): acyl-CoA dehydrogenase FadE31 [Lipid transport and metabolism]
- fadE32 (Rv3563): acyl-CoA dehydrogenase FadE32 [Lipid transport and metabolism]
- fadE33 (Rv3564): acyl-CoA dehydrogenase FadE33 [Lipid transport and metabolism]
